Organism: Xenopus tropicalis
Source: Alliance of Genome Resources disease annotations
Evidence codes: IEA electronic annotation

Associated genes (1):
- rnf43 (ring finger protein 43): implicated via orthology, IEA based on RNF43 (Hsa)

Disease: villous adenoma
An adenoma that is located in the colon and other places in the gastrointestinal tract and sometimes in other parts of the body.
Identifier: DOID:0050869
Synonyms: villous adenomas
Parent terms: is a adenoma
